Glanzmann thrombasthenia 1
Rattus norvegicus, Alliance of Genome Resources disease annotations

A blood coagulation disease characterized by autosomal recessive inheritance of failure of platelet aggregation and absent or diminished clot retraction that has material basis in mutation in the ITGA2B or ITGB3 genes on chromosome 17q21.32.

Identifier: DOID:2219
Synonyms: BDPLT2; deficiency of GP 2b 3a complex; Glanzmann's thrombasthenia; Glanzmann thrombasthenia; Glanzmann Thrombasthenia, Type A; Glycoprotein Complex IIb IIIa, Deficiency Of
Parent terms: is a blood platelet disease; is a Inherited Blood Coagulation Disease
Evidence codes: IEA electronic annotation

Associated genes (3):
- Itga2 (integrin subunit alpha 2): implicated via orthology, IEA based on ITGA2 (Hsa)
- Itga2b (integrin subunit alpha 2b): implicated via orthology, IEA based on ITGA2B (Hsa)
- Itgb3 (integrin subunit beta 3): implicated via orthology, IEA based on ITGB3 (Hsa), Itgb3 (Mmu)
